Phenotype: small pharynx
Species: Mus musculus
Database: Mouse Genome Informatics, Mammalian Phenotype annotations of single-gene genotypes
Description: reduced size of the passage between the mouth and the posterior nares and the larynx and esophagus
Identifier: MP:0004554
Parent terms: is a abnormal pharynx morphology
Child terms with annotated genes: pharynx hypoplasia (2)

Genes whose perturbation gives this phenotype (1):
- Chrd (chordin): Chrd<tm1Emdr>/Chrd<tm1Emdr> PMID:12810603

Further genes annotated to more specific terms (2):
- Nkx2-5 (NK2 homeobox 5)
- Tbx1 (T-box 1)
